Organism: Homo sapiens
Source: miRecords validated targets

Validated targets (2):
- FUS1: PMID 19671678
- HMGA2 (high mobility group AT-hook 2): PMID 17222355

microRNA: hsa-miR-98
